Organism: Homo sapiens
Source: Enrichr library PFOCR Pathways 2023
Set type: genes read from a pathway figure of a published paper
Resource: https://pfocr.wikipathways.org/

Genes (17):
NLRP3 IL33 MYD88 STAT3 RORC CXCL10 GATA3 TH CCR2 CCL12 FOXP3 CXCR3 CCL2 CXCL9 IFNG CCL8 IL2

Set: PMC7546716 F1
Study: PMC7546716
